Set: Anaplastic large cell lymphoma
Species: Homo sapiens
Database: Enrichr library Rare Diseases GeneRIF Gene Lists
Set type: genes associated with a disease
Resource: https://www.ncbi.nlm.nih.gov/gene/about-generif

Genes (231):
TIAM1, ARNT, TIA1, CASP3, TNFSF10, CD33, SERPINA1, POU2AF1, BAX, LGALS1, LYN, LTA, TNFRSF8, PDCD1, STRN, TRAF1, SYK, POU2F2, MMP14, PTPRZ1, SATB1, IKZF1, KRAS, IL22, CSNK2A1,
REL, IGF2BP2, HMGB1, TRAF2, BRAF, PPID, FBXW7, RB1, VEGFA, CCL11, LEF1, TGFBR2, TUBB3, DICER1, MDK, CD99, STAT3, NOTCH1, CDKN1B, GRB2, CEBPB, MS4A1, ERBB4, ANPEP, BCL6,
ADARB1, MED12, FOXO3, BCL2L1, CD52, DPP4, FAS, MIR96, GZMB, IGF1R, NR0B2, GNLY, CD8A, CDC42, FLI1, IL21, ST6GAL1, BSG, CCR8, CCND1, TRAF3, SFPQ, CDKN1A, PRF1, SLC22A2,
SIN3A, NFKB1, ELAVL1, ERBB2, NTRK1, GZMM, CCR4, TIMD4, DVL2, MIR16-1, TIMP1, EGFR, NAPSA, RAC1, PDGFRA, FOSL2, PAG1, PAX5, MAF, WAS, PTBP1, MAPK8, NOX5, MIR503HG, RELB,
IKZF3, CCR3, RIPK1, MIR150, CDKN2A, TP53, SOX2, MMP9, WT1, IGF2BP3, MTAP, MIR155, RGL4, PRDM1, DGKA, IKZF2, SERPINB9, SLC29A1, CD83, MDM2, JUN, CARS1, MCL1, ID2, JAG1,
HNRNPD, CDKN2B, ZAP70, NFATC1, MET, LGALS8, CXCR3, MYH9, TNK2, STAT5A, JAK3, BCL2, NFKB2, TNFRSF13C, YY1, TP63, NPM1, LINC01013, SALL4, RET, F2RL1, ENO2, IGF2BP1, PKM, AXL,
CD274, BCL2L11, MIR29A, CDC25A, TNF, IL6ST, IL9, ENPP2, HAVCR2, MTHFR, DVL3, ABCB1, BCL10, CD3G, ZC3HC1, SHH, TBX21, PTEN, PIK3CA, GLI3, CTNNB1, IL22RA1, CLU, BIRC3, CFLAR,
PMAIP1, VCAN, DUSP22, TYK2, SEC31A, MIR181A1, MYC, ROS1, TRB, MAP3K8, MAP3K7, TWIST1, PTPRC, RNF213, FOXP3, CDK6, BCL3, SOCS3, PIKFYVE, EML4, IL17A, TOX, VASP, RANBP2, OTX1,
MIR135B, RASSF1, AURKA, GSK3B, HSP90AA1, TGFBR1, JAK2, PTN, TERT, KIT, JUNB, HNF1A, FGFR1, NOS2, AKT1, ATIC, TRA, FSCN1, IRF4, MECP2, TNFAIP2, PDGFRB, CD44, ALK, CSF1R,
MTOR, PDLIM2, CXCL8, JAK1, MKI67, RNASET2
